# epithelial to mesenchymal transition involved in cardiac fibroblast development (GO:0060940)

Organism: Rattus norvegicus
Source: miEAA, GO Annotations indirect mature

microRNAs (2):
rno-miR-21-5p, rno-miR-499-5p
